Gene list: hsa-miR-4528
Species: Homo sapiens
Database: Harmonizome dataset TargetScan Predicted Conserved microRNA Targets
Link: http://www.targetscan.org/cgi-bin/targetscan/vert_70/targetscan.cgi?mirg=hsa-miR-4528
Set type: microRNA
Association: target gene-microRNA associations predicted using conserved miRNA seed sequences
Measurement: association by computational motif search

Genes (362):
TCEAL1, KLHDC1, LBR, TACC1, WNT11, IRAK3, IRX2, LYPLAL1, PAX3, VPS11, PLAGL2, RC3H2, RBMS1, PHOX2B, TMEM123, PCDH8, TPM1, REPIN1, KCTD1, PTK2, HNRNPH3, DHH, HNRNPA3, RPAP2, LPGAT1,
PGBD2, IMPG2, UBE2H, ZNF23, LIPG, BRD1, GMPR, B4GALT6, ANKIB1, CCDC179, E2F3, KLHL2, PAX6, DLL4, ZPLD1, CPEB4, KDR, RNF170, MED31, IBTK, ICE1, CTH, EWSR1, UVRAG, GC,
MMP24, GFPT2, CNEP1R1, LYSMD3, FBXO30, PRDM16, FKBP14, METAP1, GNPNAT1, PRDM13, ESCO1, GJB6, PPP4R4, CRTC3, TSC22D2, NASP, TSHZ1, LMO3, TEAD3, SEC63, SLC45A3, PHF3, OPRK1, MAP3K2, ARL4C,
CRIM1, CLSTN3, PCLAF, NHLH2, USP6NL, TNKS2, LMX1A, FRMPD4, EIF5A2, OSBPL6, GPCPD1, TAF12, DOCK8-AS1, ELAVL4, BSDC1, SLC6A14, MOB4, EVI5, ANKRD13C, CLDN8, HSPE1-MOB4, SLC35A1, CHUK, PDP2, GATA6,
TNRC6A, SCAI, LRRN1, NPR3, UBR1, SH2B3, SPRY1, ABCC5, EML1, RCOR1, EFNA3, MAP3K20, FLRT2, STAG3L4, SLC35F1, LRP8, EPHA3, NOL4, ZBTB18, TGFB2, HEXIM1, LDB3, PARP8, METTL8, BHMT,
SLC8A1, ANO4, ROCK1, LRRC3B, WDR35, RICTOR, NEUROD1, PDS5A, DSC2, KCNK1, PTPRE, SGCD, PTPN1, PLEKHG1, PRKD3, ANK3, RTCA, CYP26A1, PPM1B, ARHGEF3, EIF1, TASP1, ACSL3, FNBP1L, TLE4,
ATP11A, EREG, ENAH, HECW2, MAP9, CMTM8, AHCY, STAMBP, AXIN1, SLITRK4, EGR3, PLEKHB1, NDST1, DMRTA2, MAGEE2, DNM1L, NCKAP1L, NR2C2, WASL, RGMB, ZFHX3, NR3C1, U2SURP, CSNK1D, FAM219A,
MEIOC, ADCY6, PPARGC1A, RASGEF1B, CERT1, MBOAT1, CHL1, E2F6, LRP6, SEZ6L, CDC42BPA, AHCYL2, CNBP, SETD7, EBF3, CREBBP, PKP1, UBE2B, ENTREP2, BMP2, ESRRB, BEND3, MLYCD, HIPK1, FUT9,
MASP1, MTPN, TGFBR1, GALK2, MTF2, TCAF1, SUCO, YIPF6, NCEH1, SLC4A4, TMEM127, HDAC4, FBXW11, SPRED1, IQGAP1, ATG4C, FOXP2, RGS18, NABP1, TMBIM6, NDFIP1, FZD8, CREB3L1, HAPLN1, TBC1D22B,
NR2C1, TUBGCP3, DBR1, GREM2, ELK4, ERP44, GRID1, TVP23C, FAM204A, HELZ, NPAS2, CDC73, CPEB3, GFRA2, SNX18, RAP1B, GSPT1, GJC1, ERC1, HOGA1, CSNK1A1, PBX1, SHOX2, VDAC2, CEP85L,
MAPK1, DOK6, PLXNA2, SESTD1, TMEM237, TCF4, CCBE1, DNAJC6, ARFGEF3, TSPAN3, PUM1, RAP1GDS1, STX7, SNCA, N4BP2L1, ZNF608, TADA2B, HS2ST1, TCEANC2, ARNT, CCDC6, ZMIZ1, ATP13A3, ZFX, VTI1A,
GPR108, FETUB, WSCD1, BICRAL, MFAP3L, EIF4E3, GNB1, GNG12, QKI, AKAP6, EXOC8, PAG1, RPGRIP1L, NCALD, LDLRAD4, ZNF24, SMAD4, COL4A4, VEZF1, EVI2A, DICER1, FAT3, YES1, ZNF148, GPR88,
ZFAND5, NFIB, MYBL1, RAB2A, C17orf75, PERP, PUM2, TLK1, MAP4K4, EPG5, BCL11A, BACH2, TENM3, PRRC2B, NUMBL, TMEM236, COX15, LSAMP, KLF12, PLAG1, DHDDS, FGD4, C16orf54, TSHZ2, SLC12A2,
PRR11, NEGR1, SHC3, DOT1L, ATG12, UBASH3B, SETBP1, ZNF518B, SCN1A, LIN28A, LPP, PALM2AKAP2, BCAT1, AAK1, GNA13, NFIA, SH3PXD2A, TBC1D15, STRN, PPP1CB, DIP2B, MEF2D, BNC2, RAG1, MACC1,
HIPK2, OTULINL, SPAST, PIGK, LGI2, CACNA1C, C5orf24, ARPP19, SLC1A2, CDK6, DCX, SHE
